# Angiomatoid Fibrous Histiocytoma

Organism: Homo sapiens
Source: Rat Genome Database disease ontology annotations
Evidence codes: EXP inferred from experiment; IAGP association of genotype and phenotype

Genes annotated directly (1):
- CREB1 (cAMP responsive element binding protein 1): EXP from CTD; IAGP from OMIM

Identifier: DOID:9005086
Parent terms: is a malignant fibrous histiocytoma
